microRNA set: CBX4
Species: Homo sapiens
Database: miEAA, NPInter mature

microRNAs (88):
- hsa-miR-100-3p
- hsa-miR-127-3p
- hsa-miR-1283
- hsa-miR-129-2-3p
- hsa-miR-1293
- hsa-miR-136-3p
- hsa-miR-155-3p
- hsa-miR-15a-3p
- hsa-miR-15b-3p
- hsa-miR-16-1-3p
- hsa-miR-181a-3p
- hsa-miR-181b-5p
- hsa-miR-181c-3p
- hsa-miR-181d-5p
- hsa-miR-187-3p
- hsa-miR-195-3p
- hsa-miR-19a-3p
- hsa-miR-19b-1-5p
- hsa-miR-19b-2-5p
- hsa-miR-205-3p
- hsa-miR-21-3p
- hsa-miR-214-3p
- hsa-miR-222-3p
- hsa-miR-25-3p
- hsa-miR-302c-3p
- hsa-miR-3065-3p
- hsa-miR-30d-3p
- hsa-miR-3144-3p
- hsa-miR-3145-3p
- hsa-miR-3174
- hsa-miR-3181
- hsa-miR-3190-5p
- hsa-miR-32-3p
- hsa-miR-325
- hsa-miR-328-3p
- hsa-miR-340-3p
- hsa-miR-363-3p
- hsa-miR-367-3p
- hsa-miR-371a-3p
- hsa-miR-374a-3p
- hsa-miR-374b-3p
- hsa-miR-376a-3p
- hsa-miR-376b-3p
- hsa-miR-376c-3p
- hsa-miR-410-3p
- hsa-miR-421
- hsa-miR-424-3p
- hsa-miR-4259
- hsa-miR-4262
- hsa-miR-4305
- hsa-miR-450b-3p
- hsa-miR-466
- hsa-miR-495-3p
- hsa-miR-497-3p
- hsa-miR-498-5p
- hsa-miR-500a-3p
- hsa-miR-507
- hsa-miR-515-3p
- hsa-miR-518d-3p
- hsa-miR-518e-3p
- hsa-miR-518f-3p
- hsa-miR-519a-3p
- hsa-miR-519b-3p
- hsa-miR-519c-3p
- hsa-miR-519e-3p
- hsa-miR-520c-3p
- hsa-miR-520d-3p
- hsa-miR-522-3p
- hsa-miR-523-3p
- hsa-miR-524-3p
- hsa-miR-526a-5p
- hsa-miR-543
- hsa-miR-557
- hsa-miR-5688
- hsa-miR-590-3p
- hsa-miR-608
- hsa-miR-633
- hsa-miR-641
- hsa-miR-656-3p
- hsa-miR-657
- hsa-miR-671-3p
- hsa-miR-6838-5p
- hsa-miR-7-1-3p
- hsa-miR-7-2-3p
- hsa-miR-761
- hsa-miR-875-3p
- hsa-miR-92a-1-5p
- hsa-miR-92b-3p
